Set: PMC8529724-12943 2021 1430 MOESM9 ESM.docx-9-5-FU STK36
Species: Homo sapiens
Database: Enrichr library Rummagene kinases
Study: PMC8529724
Set type: gene sets mined from supplementary tables of open-access papers
Resource: https://rummagene.com/

Genes (43):
- ABHD12B (abhydrolase domain containing 12B)
- ADGRF4 (adhesion G protein-coupled receptor F4)
- ATP6V1C2 (ATPase H+ transporting V1 subunit C2)
- BAMBI (BMP and activin membrane bound inhibitor)
- BMP7 (bone morphogenetic protein 7)
- CITED4 (Cbp/p300 interacting transactivator with ED-rich tail 4)
- CLDN10 (claudin 10)
- CYP2W1 (cytochrome P450 family 2 subfamily W member 1)
- CYP4X1 (cytochrome P450 family 4 subfamily X member 1)
- DMBT1 (deleted in malignant brain tumors 1)
- DSG3 (desmoglein 3)
- EPOP (elongin BC and polycomb repressive complex 2 associated protein)
- ERP27 (endoplasmic reticulum protein 27)
- FAM3B (FAM3 metabolism regulating signaling molecule B)
- FOLR1 (folate receptor alpha)
- FOXH1 (forkhead box H1)
- FRMPD1 (FERM and PDZ domain containing 1)
- GPC2 (glypican 2)
- HACD1 (3-hydroxyacyl-CoA dehydratase 1)
- HSD3B1 (hydroxy-delta-5-steroid dehydrogenase, 3 beta- and steroid delta-isomerase 1)
- HSD3B2 (hydroxy-delta-5-steroid dehydrogenase, 3 beta- and steroid delta-isomerase 2)
- IGF2BP1 (insulin like growth factor 2 mRNA binding protein 1)
- IL36RN (interleukin 36 receptor antagonist)
- KLK7 (kallikrein related peptidase 7)
- KRT17 (keratin 17)
- KRT6A (keratin 6A)
- KRT6B (keratin 6B)
- KRT6C (keratin 6C)
- MACROH2A2 (macroH2A.2 histone)
- MUC15 (mucin 15, cell surface associated)
- MYH4 (myosin heavy chain 4)
- OTX1 (orthodenticle homeobox 1)
- PALM3 (paralemmin 3)
- PCDHGB2 (protocadherin gamma subfamily B, 2)
- PTK7 (protein tyrosine kinase 7 (inactive))
- SFTA2 (surfactant associated 2)
- SLC30A10 (solute carrier family 30 member 10)
- SLC7A5 (solute carrier family 7 member 5)
- SLITRK6 (SLIT and NTRK like family member 6)
- SOSTDC1 (sclerostin domain containing 1)
- TMPRSS11E (transmembrane serine protease 11E)
- UNC93A (unc-93 homolog A)
- VGLL1 (vestigial like family member 1)
